Organism: Mus musculus
Source: PTMsigDB
Category: kinase substrate sites curated by PhosphoSitePlus

Substrates and sites (9):
- Ass1 (argininosuccinate synthetase 1): Y87
- Atoh1 (atonal bHLH transcription factor 1): Y78
- Cdkn1b (cyclin dependent kinase inhibitor 1B): Y88
- Gsk3b (glycogen synthase kinase 3 beta): Y216
- Jak2 (Janus kinase 2): Y972; Y1008; Y570; Y868; Y206; Y119; Y931; Y940; Y637; Y317; Y966; Y813; Y1007; Y201; Y918; Y934; Y221; Y913
- Jak3 (Janus kinase 3): Y820; Y976
- Ptpn11 (protein tyrosine phosphatase, non-receptor type 11): Y327; Y304
- Stat3 (signal transducer and activator of transcription 3): Y705
- Stat5a (signal transducer and activator of transcription 5A): Y694

Kinase: JAK2/Jak2
